Granum
Homo sapiens, Enrichr library Jensen COMPARTMENTS

Set type: proteins located in a subcellular compartment
Resource: http://compartments.jensenlab.org/

Genes (57):
- RGL3 (ral guanine nucleotide dissociation stimulator like 3)
- MGAM (maltase-glucoamylase)
- GPR152 (G protein-coupled receptor 152)
- PTCHD3 (patched domain containing 3 (gene/pseudogene))
- MPG (N-methylpurine DNA glycosylase)
- PRDM10 (PR/SET domain 10)
- TYRP1 (tyrosinase related protein 1)
- SLC39A1 (solute carrier family 39 member 1)
- CYP24A1 (cytochrome P450 family 24 subfamily A member 1)
- SP100 (SP100 nuclear body protein)
- EXTL3 (exostosin like glycosyltransferase 3)
- CAVIN2 (caveolae associated protein 2)
- LARS1 (leucyl-tRNA synthetase 1)
- EPX (eosinophil peroxidase)
- TRAPPC11 (trafficking protein particle complex subunit 11)
- UQCRFS1 (ubiquinol-cytochrome c reductase, Rieske iron-sulfur polypeptide 1)
- CAMKMT (calmodulin-lysine N-methyltransferase)
- TGM4 (transglutaminase 4)
- ASS1 (argininosuccinate synthase 1)
- MT-CYB (mitochondrially encoded cytochrome b)
- CUL2 (cullin 2)
- TPO (thyroid peroxidase)
- SLC25A16 (solute carrier family 25 member 16)
- YME1L1 (YME1 like 1 ATPase)
- TGM2 (transglutaminase 2)
- CAT (catalase)
- SRRM1 (serine and arginine repetitive matrix 1)
- TERC (telomerase RNA component)
- TGM3 (transglutaminase 3)
- FES (FES proto-oncogene, tyrosine kinase)
- APEX1 (apurinic/apyrimidinic endodeoxyribonuclease 1)
- SMAD4 (SMAD family member 4)
- MFGE8 (milk fat globule EGF and factor V/VIII domain containing)
- TTK (TTK protein kinase)
- RGL2 (ral guanine nucleotide dissociation stimulator like 2)
- TGM1 (transglutaminase 1)
- CSN2 (casein beta)
- SPX (spexin hormone)
- TMF1 (TATA element modulatory factor 1)
- CYP26A1 (cytochrome P450 family 26 subfamily A member 1)
- GSR (glutathione-disulfide reductase)
- SLC12A2 (solute carrier family 12 member 2)
- DECR1 (2,4-dienoyl-CoA reductase 1)
- CXXC5 (CXXC finger protein 5)
- EFS (embryonal Fyn-associated substrate)
- HSPB8 (heat shock protein family B (small) member 8)
- SYTL4 (synaptotagmin like 4)
- SCGB1D4 (secretoglobin family 1D member 4)
- RAB27A (RAB27A, member RAS oncogene family)
- LPO (lactoperoxidase)
- PTGES (prostaglandin E synthase)
- SMOC1 (SPARC related modular calcium binding 1)
- SLC39A2 (solute carrier family 39 member 2)
- ADCY5 (adenylate cyclase 5)
- BFSP2 (beaded filament structural protein 2)
- ME3 (malic enzyme 3)
- CHRM2 (cholinergic receptor muscarinic 2)
